PDF
Homo sapiens, miEAA, miRTarBase mature

microRNAs (69):
hsa-miR-16-5p, hsa-miR-197-3p, hsa-miR-204-5p, hsa-miR-211-5p, hsa-miR-2115-5p, hsa-miR-2276-5p, hsa-miR-24-3p, hsa-miR-29b-1-5p, hsa-miR-3120-5p, hsa-miR-3143, hsa-miR-3187-3p, hsa-miR-3613-3p, hsa-miR-3664-5p, hsa-miR-3667-5p, hsa-miR-371a-5p, hsa-miR-371b-5p, hsa-miR-372-5p, hsa-miR-373-5p, hsa-miR-383-3p, hsa-miR-3938, hsa-miR-3977, hsa-miR-411-5p, hsa-miR-4284, hsa-miR-4425, hsa-miR-4432,
hsa-miR-4435, hsa-miR-4486, hsa-miR-450b-3p, hsa-miR-451b, hsa-miR-4522, hsa-miR-4524a-3p, hsa-miR-4524b-3p, hsa-miR-4649-5p, hsa-miR-4668-5p, hsa-miR-4696, hsa-miR-4701-5p, hsa-miR-4755-3p, hsa-miR-508-5p, hsa-miR-5089-5p, hsa-miR-516a-3p, hsa-miR-516b-3p, hsa-miR-543, hsa-miR-548s, hsa-miR-588, hsa-miR-616-5p, hsa-miR-6501-3p, hsa-miR-6510-3p, hsa-miR-6512-3p, hsa-miR-6513-5p, hsa-miR-661,
hsa-miR-6720-5p, hsa-miR-6724-5p, hsa-miR-6728-5p, hsa-miR-6729-5p, hsa-miR-6764-3p, hsa-miR-6773-5p, hsa-miR-6781-5p, hsa-miR-6823-5p, hsa-miR-6824-3p, hsa-miR-6832-3p, hsa-miR-6832-5p, hsa-miR-6849-3p, hsa-miR-6877-5p, hsa-miR-6888-3p, hsa-miR-7162-5p, hsa-miR-766-3p, hsa-miR-769-3p, hsa-miR-7977, hsa-miR-939-3p
